Gene list: Ptosis
Organism: Homo sapiens
Source: Enrichr library Jensen DISEASES
Set type: genes associated with a disease
Resource: http://diseases.jensenlab.org/

Genes (44):
- KANTR (KANTR integral membrane protein)
- APPL1 (adaptor protein, phosphotyrosine interacting with PH domain and leucine zipper 1)
- BPESC1 (blepharophimosis, epicanthus inversus and ptosis candidate 1)
- A8K854
- ZFHX4 (zinc finger homeobox 4)
- PIEZO2 (piezo type mechanosensitive ion channel component 2)
- SLC25A4 (solute carrier family 25 member 4)
- FOXL2 (forkhead box L2)
- DOK7 (docking protein 7)
- CA2 (carbonic anhydrase 2)
- RAPSN (receptor associated protein of the synapse)
- COPB2 (coat protein complex I subunit beta 2)
- AFG3L2 (AFG3 like matrix AAA peptidase subunit 2)
- MUSK (muscle associated receptor tyrosine kinase)
- DDC (dopa decarboxylase)
- FPGT-TNNI3K (FPGT-TNNI3K readthrough)
- DRD5 (dopamine receptor D5)
- POTEF (POTE ankyrin domain family member F)
- DBH (dopamine beta-hydroxylase)
- RYR1 (ryanodine receptor 1)
- KAT6B (lysine acetyltransferase 6B)
- POLG (DNA polymerase gamma, catalytic subunit)
- CHN1 (chimerin 1)
- CHRNE (cholinergic receptor nicotinic epsilon subunit)
- SLCO2A1 (solute carrier organic anion transporter family member 2A1)
- PHOX2A (paired like homeobox 2A)
- FOXC2 (forkhead box C2)
- GAA (alpha glucosidase)
- SATB2 (SATB homeobox 2)
- DPAGT1 (dolichyl-phosphate N-acetylglucosaminephosphotransferase 1)
- ECEL1 (endothelin converting enzyme like 1)
- NOTCH1 (notch receptor 1)
- NT5C3A (5'-nucleotidase, cytosolic IIIA)
- TWNK (twinkle mtDNA helicase)
- MTM1 (myotubularin 1)
- PABPN1 (poly(A) binding protein nuclear 1)
- PAX6 (paired box 6)
- KIF21A (kinesin family member 21A)
- LAX1 (lymphocyte transmembrane adaptor 1)
- MBD5 (methyl-CpG binding domain protein 5)
- UBE3B (ubiquitin protein ligase E3B)
- TYMP (thymidine phosphorylase)
- DNM2 (dynamin 2)
- PTER (phosphotriesterase related)
